# Opcs, Blood

Organism: Mus musculus
Source: singleCellBase
Tissue: Blood

Markers, PMID 32234482 (4):
- Sox8 (SRY (sex determining region Y)-box 8)
- Olig1 (oligodendrocyte transcription factor 1)
- Pdgfra (platelet derived growth factor receptor, alpha polypeptide)
- Sox10 (SRY (sex determining region Y)-box 10)

Papers: Cortical Neural Stem Cell Lineage Progression Is Regulated by Extrinsic Signaling Molecule Sonic Hedgehog
